Organism: Homo sapiens
Source: Probes & Drugs

Targets (4):
- GRM4 (glutamate metabotropic receptor 4): cellular pActivity 6.3
- NPC1 (NPC intracellular cholesterol transporter 1): biochemical pActivity 5.75
- RAB9A (RAB9A, member RAS oncogene family): biochemical pActivity 5.85
- TGR: biochemical pActivity 4.3

Compound: PD241612
